Fibroblasts, Lung
Homo sapiens, ScType database

Tissue: Lung

Expressed markers (8):
COL3A1, COL5A2, DPT, FN1, GSN, LRP1, PDGFRA, TCF21
